plus-end kinesin complex
Gallus gallus, Gene Ontology annotations

Any complex that includes a dimer of molecules from the kinesin superfamily and any associated proteins, and moves towards the plus end of a microtubule.

Identifier: GO:0005873
Parent terms: is a kinesin complex
Aspect: cellular component
Evidence codes: ISS sequence or structural similarity

Genes annotated directly (1):
- BORCS5 (BLOC-1 related complex subunit 5): colocalizes with, ISS
